mifepristone
Homo sapiens, DSigDB

Evidence: text mining of abstracts

Genes named with it (59):
- NR3C2 (nuclear receptor subfamily 3 group C member 2): PMID 21438774, 23055093, 22022574, 21683725, 24194757, 20849967
- CD4 (CD4 molecule): PMID 24284004, 22342838, 20946663, 20130470, 20363256
- AURKB (aurora kinase B): PMID 20346990, 20855655, 23094262, 21178388, 22429491, 22825467
- IRF6 (interferon regulatory factor 6): PMID 23205502, 22472906, 22041296, 23379349, 24189143, 24246813
- LIF (LIF interleukin 6 family cytokine): PMID 21664512, 23359985, 20851233, 22229306, 22511936
- ESR1 (estrogen receptor 1): PMID 21272620, 20440553, 24287037, 25001958, 23592396, 22927074
- TSPAN1 (tetraspanin 1): PMID 24111919, 20070865, 21774929, 22644701, 22052941
- IL10 (interleukin 10): PMID 20844003, 24172849, 24128422, 22315633, 20689575, 22736252
- IL1B (interleukin 1 beta): PMID 19961903, 20155801, 20864645, 23209664, 19968753, 20226838
- EDN1 (endothelin 1): PMID 24463127, 19726735, 22209709, 22209709, 22510373, 24098703
- SGK1 (serum/glucocorticoid regulated kinase 1): PMID 23650397, 21586695, 24615402, 20926631, 24016618
- HBB (hemoglobin subunit beta): PMID 22448109, 23833529, 20705156, 22466348, 23602354, 22071015
- SLC25A20 (solute carrier family 25 member 20): PMID 20149549, 21328982, 20160127, 20237461, 21304589, 22509272
- IL6 (interleukin 6): PMID 22041296, 20851233, 20851233, 20155801, 21350311, 24128422
- NONO (non-POU domain containing octamer binding): PMID 24139875, 24139875, 23600997, 22671426, 20371398, 19966186
- TAOK1 (TAO kinase 1): PMID 22587999, 23373965, 23209664, 25080336, 23537040
- TNF (tumor necrosis factor): PMID 24128422, 22989630, 21474440, 22739109, 21276847, 22878426
- TP53 (tumor protein p53): PMID 23781585, 22719835, 21424700, 23159706, 21239614
- INS (insulin): PMID 24642683, 22490650, 24305312, 23577182, 21185824, 20339369
- BCL2 (BCL2 apoptosis regulator): PMID 23789224, 21053626, 22511917, 24287037, 23180967, 22008998
- CBL (Cbl proto-oncogene): PMID 23907015, 21352843, 21986665, 24975659, 21383592, 23996200
- CASP3 (caspase 3): PMID 22997887, 24779241, 21053626, 23186527, 21195151, 22781114
- OPTN (optineurin): PMID 24396391, 24128422, 23179589, 21474440, 22943204, 21653747
- PGR (progesterone receptor): PMID 24500783, 24161497, 22535964, 21315422, 21666088, 23205502
- AKR1B1 (aldo-keto reductase family 1 member B): PMID 24239933, 21290409, 22819113, 24615402, 20168049
- EPHB2 (EPH receptor B2): PMID 23907015, 22563497, 23207448, 21068073, 20535544, 20363256
- TLR4 (toll like receptor 4): PMID 20083191, 24013726, 24128422, 21383592, 21383592
- PCNA (proliferating cell nuclear antigen): PMID 21053626, 23049985, 21029689, 23427402, 21695351, 24516352
- RNASEH2A (ribonuclease H2 subunit A): PMID 23647419, 23647419, 22116802, 22510373, 20824100, 20824100
- CXXC1 (CXXC finger protein 1): PMID 20851233, 22752439, 23759754, 23759754, 20226838
- ATP8A2 (ATPase phospholipid transporting 8A2): PMID 20510877, 20180019, 21178388, 21710238, 23159706, 20826566
- CORT (cortistatin): PMID 21922193, 22048462, 21811679, 24530653, 24615402
- POMC (proopiomelanocortin): PMID 23927023, 20149549, 21820452, 24782732, 22235389, 22611490
- PRRT2 (proline rich transmembrane protein 2): PMID 22509272, 24348341, 24462857, 22773829, 23761626
- MMP9 (matrix metallopeptidase 9): PMID 22587999, 22587999, 21801872, 21801872, 23817985, 23817985
- NELFCD (negative elongation factor complex member C/D): PMID 22496903, 24140602, 20134194, 22315633, 23178269
- G6PC1 (glucose-6-phosphatase catalytic subunit 1): PMID 22447981, 22447981, 21052977, 23819126, 23819126
- PR@: PMID 21228174, 22366506, 23178161, 20140084, 24239933, 22260770
- PGRMC1 (progesterone receptor membrane component 1): PMID 23982753, 23982753, 23913445, 21228216, 22822163, 22822163
- IGFBP1 (insulin like growth factor binding protein 1): PMID 24464002, 22739109, 23427402, 22429491, 22429491
- DDR2 (discoidin domain receptor tyrosine kinase 2): PMID 24250395, 21350311, 20237461, 21483429, 20813098, 23061525
- CNR1 (cannabinoid receptor 1): PMID 22253850, 24423290, 24776489, 20392196, 21070780, 21070780
- DUSP8 (dual specificity phosphatase 8): PMID 22028330, 22028330, 24615402, 24615402, 24615402, 24615402
- TACR2 (tachykinin receptor 2): PMID 24947029, 24051033, 22342838, 22986335, 24784705, 24493406
- VEGFA (vascular endothelial growth factor A): PMID 21802667, 24756033, 22781114, 21217824, 23123638, 21463255
- CYP2C8 (cytochrome P450 family 2 subfamily C member 8): PMID 24013726, 20851710, 24091107, 21628418, 22652334
- LEP (leptin): PMID 20346990, 21112629, 23251416, 22634476, 20666649, 21653842
- PRL (prolactin): PMID 22697120, 23071095, 20363259, 24905513, 21697336
- HSD11B2 (hydroxysteroid 11-beta dehydrogenase 2): PMID 20678573, 21352843, 23762608, 20179635, 20226838, 20484481
- ABCA1 (ATP binding cassette subfamily A member 1): PMID 22563497, 21515814, 21710238, 22028330, 19286276, 21383592
- CA3 (carbonic anhydrase 3): PMID 19961903, 20149549, 20237461, 24348341, 23159706, 24493406
- EREG (epiregulin): PMID 20585823, 22475373, 20686183, 22465948, 23701964, 20046055
- EMCN (endomucin): PMID 23741500, 23741500, 22535835, 22140034, 20521303
- TYRP1 (tyrosinase related protein 1): PMID 23781585, 20622330, 24177212, 23834778, 23834778
- MAPK3 (mitogen-activated protein kinase 3): PMID 20160127, 21350311, 22563497, 23063465, 20407880, 24667984
- NR3C1 (nuclear receptor subfamily 3 group C member 1): PMID 22001873, 20558309, 24368142, 21184481, 23262305, 20297693
- EGF (epidermal growth factor): PMID 21532157, 21532157, 23737437, 19726735, 24784705, 22116802
- SST (somatostatin): PMID 22674211, 23737437, 22090282, 23036936, 23807605, 23673515
- POLD4 (DNA polymerase delta 4, accessory subunit): PMID 22496903, 20160127, 21816898, 20363256, 19286276, 21383592
